Organism: Arabidopsis thaliana
Source: AGRIS AtRegNet (part 1 of 2)

DAP-seq targets, PMID 27203113 (3916):
4CL5, AAE16, AAE7, ABCA1, ABCB1, ABCB12, ABCB19, ABCB7, ABCB9, ABCC12, ABCF2, ABCG1, ABCG17, ABCG25, ABCG34, ABCG38, ABCG9, ABCI15, ABCI21, ABI4, ABI5, ABO3, ABR1, ACA2, ACA6,
ACA7, ACBP6, ACC2, ACD11, ACD6, ACO3, ACR1, ACR7, ACR8, ACS5, ACS6, ADF5, ADH1, ADK1, ADPG1, ADS1, ADT5, AFB2, AFP2, AG, AGG3, AGK2, AGL14, AGL19, AGL20,
AGL26, AGL33, AGL36, AGL48, AGL53, AGL54, AGL72, AGL78, AGL86, AGL87, AGL90, AGL97, AGL99, AGO1, AGO10, AGO7, AGP1, AGP10, AGP24, AGP4, AGP6, AGP7, AGT, AHG1, AHL19,
AHL20, AIB, AIG2, AIL6, AIR1, AIRP1, AKR4C11, AL3, ALA1, ALB3, ALD1, ALDH10A8, ALDH11A3, ALDH3H1, ALMT6, ALMT9, ALY1, ALY4, AMSH3, AMT1;2, AMT1;3, AMT1;4, AMT1;5, ANAC026, ANAC087,
ANN6, ANNAT2, ANT, AO, AOC3, AOP2, AOP3, AOX1A, APC10, APR1, APRR2, APS1, APS3, APS4, APT4, AR401, AR781, ARA-2, ARA12, ARAD1, ARF1, ARF12, ARF16, ARF9, ARFB1A,
ARFB1C, ARFD1A, ARG1, ARI14, ARI4, ARL1, ARO4, ARR9, ARV2, ASD2, ASF1B, ASHH1, ASL15, ASN3, ASP5, ASPG1, AT-HSFA5, AT14A, At17.1, AT1G01310, AT1G01500, AT1G01990, AT1G02030, AT1G02270, AT1G02460,
AT1G02470, AT1G02960, AT1G02965, AT1G03590, AT1G04171, AT1G04330, AT1G04490, AT1G05020, AT1G05140, AT1G05170, AT1G05270, AT1G05290, AT1G05615, AT1G05930, AT1G05990, AT1G06050, AT1G06135, AT1G06148, AT1G06980, AT1G06990, AT1G07080, AT1G07280, AT1G07680, AT1G07705, AT1G07760,
AT1G08170, AT1G08180, AT1G08210, AT1G09060, AT1G09195, AT1G09400, AT1G09483, AT1G09510, AT1G09812, AT1G09935, AT1G10180, AT1G10190, AT1G10310, AT1G10350, AT1G10390, AT1G10640, AT1G10650, AT1G10657, AT1G10747, AT1G10750, AT1G11120, AT1G11185, AT1G11220, AT1G11620, AT1G11655,
AT1G11700, AT1G11780, AT1G11925, AT1G12100, AT1G12130, AT1G12160, AT1G12250, AT1G12500, AT1G12530, AT1G12672, AT1G12855, AT1G13130, AT1G13195, AT1G13390, AT1G13605, AT1G13990, AT1G14225, AT1G14345, AT1G14470, AT1G14580, AT1G14686, AT1G14730, AT1G15490, AT1G15560, AT1G15630,
AT1G17010, AT1G17620, AT1G17630, AT1G17665, AT1G17940, AT1G18010, AT1G18280, AT1G18290, AT1G18470, AT1G18610, AT1G18700, AT1G18770, AT1G18780, AT1G19230, AT1G19320, AT1G19380, AT1G19710, AT1G19830, AT1G19835, AT1G19840, AT1G19900, AT1G20040, AT1G20300, AT1G20310, AT1G20740,
AT1G20795, AT1G20823, AT1G20880, AT1G20970, AT1G21000, AT1G21020, AT1G21525, AT1G21528, AT1G21730, AT1G21830, AT1G22160, AT1G22170, AT1G22490, AT1G23037, AT1G23050, AT1G23300, AT1G23340, AT1G23724, AT1G23910, AT1G23950, AT1G23960, AT1G24062, AT1G24068, AT1G24140, AT1G24145,
AT1G24210, AT1G24310, AT1G24440, AT1G24733, AT1G26620, AT1G26680, AT1G26761, AT1G26773, AT1G26796, AT1G26799, AT1G26860, AT1G26930, AT1G26970, AT1G27120, AT1G27200, AT1G27220, AT1G27530, AT1G27580, AT1G27671, AT1G27850, AT1G28240, AT1G28307, AT1G28447, AT1G28630, AT1G29080,
AT1G29160, AT1G29210, AT1G29270, AT1G29640, AT1G29660, AT1G29760, AT1G29870, AT1G30016, AT1G30080, AT1G30090, AT1G30200, AT1G30350, AT1G30470, AT1G30670, AT1G30690, AT1G30757, AT1G30790, AT1G30820, AT1G30845, AT1G30860, AT1G30920, AT1G30940, AT1G30945, AT1G31310, AT1G31450,
AT1G31460, AT1G31530, AT1G31660, AT1G31772, AT1G31990, AT1G32049, AT1G32110, AT1G32172, AT1G32190, AT1G32260, AT1G32650, AT1G32670, AT1G32690, AT1G32700, AT1G33090, AT1G33130, AT1G33200, AT1G33380, AT1G33420, AT1G33570, AT1G33790, AT1G33813, AT1G33835, AT1G34020, AT1G34050,
AT1G34160, AT1G34281, AT1G34300, AT1G34330, AT1G34440, AT1G34470, AT1G34530, AT1G34545, AT1G35120, AT1G35170, AT1G35180, AT1G35186, AT1G35220, AT1G35350, AT1G35360, AT1G35420, AT1G35430, AT1G35435, AT1G35461, AT1G35500, AT1G35510, AT1G35560, AT1G35663, AT1G35735, AT1G35745,
AT1G35760, AT1G35780, AT1G35790, AT1G35890, AT1G35900, AT1G35950, AT1G35980, AT1G35990, AT1G35995, AT1G36035, AT1G36050, AT1G36060, AT1G36070, AT1G36078, AT1G36100, AT1G36150, AT1G36190, AT1G36200, AT1G36210, AT1G36280, AT1G36320, AT1G36360, AT1G36390, AT1G36395, AT1G36450,
AT1G36485, AT1G36490, AT1G36510, AT1G36570, AT1G36630, AT1G36650, AT1G36680, AT1G36690, AT1G36730, AT1G36732, AT1G36960, AT1G37012, AT1G37045, AT1G37933, AT1G38140, AT1G38185, AT1G40099, AT1G41855, AT1G41860, AT1G41870, AT1G41930, AT1G42190, AT1G42410, AT1G42420, AT1G42430,
AT1G42470, AT1G42490, AT1G42515, AT1G42530, AT1G42570, AT1G42580, AT1G42600, AT1G42736, AT1G43000, AT1G43005, AT1G43020, AT1G43030, AT1G43040, AT1G43180, AT1G43245, AT1G43330, AT1G43387, AT1G43580, AT1G43665, AT1G43666, AT1G43667, AT1G43720, AT1G43770, AT1G43820, AT1G43835,
AT1G43840, AT1G43845, AT1G43940, AT1G43995, AT1G44020, AT1G44050, AT1G44120, AT1G44180, AT1G44191, AT1G44224, AT1G44510, AT1G44608, AT1G44760, AT1G44770, AT1G44820, AT1G44835, AT1G44960, AT1G44970, AT1G45207, AT1G45545, AT1G45688, AT1G47271, AT1G47278, AT1G47370, AT1G47380,
AT1G47389, AT1G47465, AT1G47765, AT1G47910, AT1G47970, AT1G47980, AT1G48100, AT1G48195, AT1G48280, AT1G48325, AT1G48490, AT1G48820, AT1G48990, AT1G49290, AT1G49360, AT1G49750, AT1G50020, AT1G50050, AT1G50140, AT1G50325, AT1G50603, AT1G50650, AT1G50720, AT1G50730, AT1G50780,
AT1G50930, AT1G50970, AT1G51240, AT1G51250, AT1G51330, AT1G51380, AT1G51440, AT1G51810, AT1G51990, AT1G52100, AT1G52155, AT1G52200, AT1G52320, AT1G52330, AT1G52420, AT1G52565, AT1G52600, AT1G52610, AT1G52695, AT1G52696, AT1G52700, AT1G52710, AT1G52857, AT1G53010, AT1G53025,
AT1G53050, AT1G53080, AT1G53400, AT1G53420, AT1G53690, AT1G54070, AT1G54200, AT1G54450, AT1G54620, AT1G54770, AT1G54775, AT1G54790, AT1G54955, AT1G54980, AT1G55000, AT1G55035, AT1G55045, AT1G55400, AT1G55604, AT1G55690, AT1G55700, AT1G55770, AT1G55840, AT1G56030, AT1G56050,
AT1G56145, AT1G56210, AT1G56220, AT1G56270, AT1G56300, AT1G56423, AT1G56553, AT1G56605, AT1G56640, AT1G57550, AT1G57565, AT1G57580, AT1G57600, AT1G57777, AT1G57780, AT1G57790, AT1G57830, AT1G58010, AT1G58130, AT1G59535, AT1G59570, AT1G59710, AT1G59725, AT1G59740, AT1G59800,
AT1G59833, AT1G59930, AT1G60020, AT1G60060, AT1G60150, AT1G60480, AT1G60545, AT1G60580, AT1G60890, AT1G60900, AT1G60970, AT1G61100, AT1G61230, AT1G61260, AT1G61270, AT1G61330, AT1G61620, AT1G61660, AT1G61685, AT1G61795, AT1G61830, AT1G61840, AT1G61890, AT1G61900, AT1G61930,
AT1G62020, AT1G62230, AT1G62370, AT1G62520, AT1G62790, AT1G62840, AT1G62975, AT1G63295, AT1G63590, AT1G63920, AT1G64290, AT1G64300, AT1G64340, AT1G64385, AT1G64450, AT1G64470, AT1G64530, AT1G64710, AT1G64870, AT1G64910, AT1G65180, AT1G65342, AT1G65365, AT1G65481, AT1G65570,
AT1G65750, AT1G65830, AT1G65875, AT1G65920, AT1G66010, AT1G66190, AT1G66220, AT1G66235, AT1G66250, AT1G66420, AT1G66430, AT1G66450, AT1G66460, AT1G66480, AT1G66540, AT1G66620, AT1G66820, AT1G67050, AT1G67060, AT1G67200, AT1G67250, AT1G67280, AT1G67328, AT1G67340, AT1G67430,
AT1G67510, AT1G67600, AT1G67750, AT1G68080, AT1G68250, AT1G68400, AT1G68490, AT1G68500, AT1G68552, AT1G68670, AT1G68710, AT1G69030, AT1G69080, AT1G69420, AT1G69485, AT1G69550, AT1G69760, AT1G69818, AT1G69860, AT1G70040, AT1G70220, AT1G70518, AT1G70770, AT1G70780, AT1G70782,
AT1G70790, AT1G70944, AT1G70960, AT1G71140, AT1G71320, AT1G71691, AT1G71900, AT1G71950, AT1G71970, AT1G72010, AT1G72180, AT1G72210, AT1G72410, AT1G72420, AT1G72430, AT1G72490, AT1G72510, AT1G72590, AT1G73210, AT1G73340, AT1G73380, AT1G73630, AT1G73760, AT1G73860, AT1G74010,
AT1G74088, AT1G74320, AT1G74510, AT1G74680, AT1G74870, AT1G74990, AT1G75070, AT1G75360, AT1G75400, AT1G75420, AT1G75590, AT1G75600, AT1G75670, AT1G75710, AT1G75717, AT1G75760, AT1G75970, AT1G76010, AT1G76110, AT1G76230, AT1G76460, AT1G76510, AT1G76720, AT1G77160, AT1G77460,
AT1G77530, AT1G77580, AT1G77650, AT1G77700, AT1G77750, AT1G77765, AT1G77770, AT1G77830, AT1G77940, AT1G78020, AT1G78150, AT1G78250, AT1G78476, AT1G78520, AT1G78720, AT1G79030, AT1G79170, AT1G79300, AT1G79420, AT1G80470, AT1G80510, AT1G80520, AT1G80720, AT2G01023, AT2G01240,
AT2G01310, AT2G01460, AT2G01560, AT2G01580, AT2G01667, AT2G01800, AT2G01818, AT2G01820, AT2G01920, AT2G01990, AT2G02060, AT2G02061, AT2G02170, AT2G02330, AT2G02440, AT2G02600, AT2G02730, AT2G02780, AT2G02830, AT2G02840, AT2G03010, AT2G03240, AT2G03320, AT2G03330, AT2G03410,
AT2G03430, AT2G03500, AT2G03510, AT2G03570, AT2G03650, AT2G03660, AT2G03700, AT2G03790, AT2G03900, AT2G03937, AT2G03955, AT2G03960, AT2G03972, AT2G04033, AT2G04035, AT2G04036, AT2G04100, AT2G04180, AT2G04305, AT2G04480, AT2G04510, AT2G04675, AT2G04690, AT2G04790, AT2G04820,
AT2G05020, AT2G05050, AT2G05140, AT2G05190, AT2G05220, AT2G05310, AT2G05330, AT2G05360, AT2G05410, AT2G05435, AT2G05510, AT2G05540, AT2G05580, AT2G05590, AT2G05640, AT2G05647, AT2G05670, AT2G05680, AT2G05700, AT2G05753, AT2G05760, AT2G05765, AT2G05770, AT2G05780, AT2G05812,
AT2G05830, AT2G05910, AT2G05914, AT2G05920, AT2G06260, AT2G06280, AT2G06285, AT2G06380, AT2G06450, AT2G06555, AT2G06822, AT2G06845, AT2G06904, AT2G06906, AT2G06912, AT2G06930, AT2G07110, AT2G07150, AT2G07240, AT2G07395, AT2G07486, AT2G07521, AT2G07580, AT2G07590, AT2G07635,
AT2G07740, AT2G07780, AT2G07789, AT2G07791, AT2G08986, AT2G09388, AT2G09850, AT2G09862, AT2G09956, AT2G10030, AT2G10253, AT2G10256, AT2G10500, AT2G10510, AT2G10537, AT2G10557, AT2G10590, AT2G10611, AT2G10670, AT2G10720, AT2G10830, AT2G10840, AT2G10850, AT2G10921, AT2G10930,
AT2G10940, AT2G10960, AT2G10965, AT2G10990, AT2G11010, AT2G11110, AT2G11165, AT2G11190, AT2G11200, AT2G11240, AT2G11440, AT2G11462, AT2G11640, AT2G11852, AT2G11870, AT2G11880, AT2G12325, AT2G12330, AT2G12400, AT2G12410, AT2G12420, AT2G12461, AT2G12470, AT2G12490, AT2G12540,
AT2G12640, AT2G12660, AT2G12780, AT2G13116, AT2G13150, AT2G13310, AT2G13410, AT2G13463, AT2G13706, AT2G13710, AT2G13851, AT2G13860, AT2G13980, AT2G14045, AT2G14070, AT2G14190, AT2G14220, AT2G14285, AT2G14440, AT2G14520, AT2G14535, AT2G14640, AT2G14700, AT2G14710, AT2G14760,
AT2G14810, AT2G14840, AT2G14870, AT2G14880, AT2G14910, AT2G15000, AT2G15017, AT2G15020, AT2G15025, AT2G15060, AT2G15250, AT2G15260, AT2G15318, AT2G15360, AT2G15440, AT2G15560, AT2G15590, AT2G15610, AT2G15750, AT2G15770, AT2G15815, AT2G16010, AT2G16140, AT2G16200, AT2G16250,
AT2G16405, AT2G16410, AT2G16490, AT2G16530, AT2G16540, AT2G16575, AT2G16690, AT2G16710, AT2G16730, AT2G16840, AT2G16990, AT2G17000, AT2G17050, AT2G17055, AT2G17442, AT2G17600, AT2G17705, AT2G17740, AT2G17830, AT2G17960, AT2G18010, AT2G18070, AT2G18162, AT2G18196, AT2G18200,
AT2G18210, AT2G18220, AT2G18323, AT2G18370, AT2G18580, AT2G18600, AT2G18630, AT2G18890, AT2G18940, AT2G18969, AT2G19100, AT2G19120, AT2G19220, AT2G19250, AT2G19300, AT2G19400, AT2G19410, AT2G19420, AT2G19460, AT2G19796, AT2G19980, AT2G20080, AT2G20100, AT2G20390, AT2G20463,
AT2G20597, AT2G20619, AT2G20620, AT2G20650, AT2G21780, AT2G21850, AT2G22070, AT2G22160, AT2G22335, AT2G22420, AT2G22482, AT2G22510, AT2G22520, AT2G22530, AT2G22802, AT2G22880, AT2G22940, AT2G23060, AT2G23142, AT2G23230, AT2G23330, AT2G23360, AT2G23440, AT2G23450, AT2G23520,
AT2G23700, AT2G23910, AT2G23950, AT2G24080, AT2G24205, AT2G24240, AT2G24550, AT2G24560, AT2G24620, AT2G24625, AT2G24693, AT2G24696, AT2G24761, AT2G25030, AT2G25185, AT2G25190, AT2G25320, AT2G25409, AT2G25460, AT2G25482, AT2G25640, AT2G25670, AT2G25780, AT2G25790, AT2G25800,
AT2G25970, AT2G26050, AT2G26240, AT2G26500, AT2G26520, AT2G26695, AT2G26730, AT2G26810, AT2G27080, AT2G27130, AT2G27229, AT2G27320, AT2G27410, AT2G27430, AT2G27520, AT2G27535, AT2G27650, AT2G27950, AT2G27980, AT2G28010, AT2G28040, AT2G28060, AT2G28140, AT2G28330, AT2G28400,
AT2G28401, AT2G28490, AT2G28507, AT2G28510, AT2G28540, AT2G28580, AT2G28660, AT2G28671, AT2G28680, AT2G28810, AT2G28920, AT2G28940, AT2G29020, AT2G29210, AT2G29780, AT2G29970, AT2G29995, AT2G30032, AT2G30090, AT2G30100, AT2G30120, AT2G30220, AT2G30230, AT2G30310, AT2G30430,
AT2G30460, AT2G30505, AT2G30615, AT2G30670, AT2G30810, AT2G31040, AT2G31050, AT2G31100, AT2G31141, AT2G31220, AT2G31420, AT2G31425, AT2G31440, AT2G31490, AT2G31940, AT2G32150, AT2G32240, AT2G32275, AT2G32340, AT2G32360, AT2G33250, AT2G33390, AT2G33710, AT2G33830, AT2G34010,
AT2G34340, AT2G34655, AT2G34700, AT2G34810, AT2G34890, AT2G35170, AT2G35208, AT2G35280, AT2G36030, AT2G36040, AT2G36090, AT2G36500, AT2G36730, AT2G36780, AT2G36815, AT2G36950, AT2G37220, AT2G37440, AT2G37610, AT2G37650, AT2G37840, AT2G38090, AT2G38152, AT2G38250, AT2G38255,
AT2G38480, AT2G38510, AT2G38680, AT2G38905, AT2G38920, AT2G39130, AT2G39210, AT2G39360, AT2G39430, AT2G39860, AT2G39975, AT2G40008, AT2G40070, AT2G40420, AT2G40520, AT2G40530, AT2G40570, AT2G40580, AT2G40995, AT2G41270, AT2G41670, AT2G41890, AT2G41905, AT2G42080, AT2G42100,
AT2G42300, AT2G42420, AT2G42460, AT2G42910, AT2G42990, AT2G43140, AT2G43150, AT2G43250, AT2G43620, AT2G43740, AT2G43800, AT2G43850, AT2G43890, AT2G44070, AT2G44140, AT2G44210, AT2G44500, AT2G44600, AT2G44925, AT2G44940, AT2G45590, AT2G45720, AT2G45820, AT2G45910, AT2G46050,
AT2G46170, AT2G46250, AT2G46300, AT2G46308, AT2G46490, AT2G46620, AT2G46930, AT2G46940, AT2G47280, AT2G47350, AT2G47550, AT2G47610, AT3G01185, AT3G01202, AT3G01240, AT3G01260, AT3G01410, AT3G01490, AT3G01860, AT3G02250, AT3G02500, AT3G02840, AT3G02880, AT3G02890, AT3G03570,
AT3G03580, AT3G03670, AT3G04732, AT3G04854, AT3G04903, AT3G04980, AT3G05165, AT3G05170, AT3G05410, AT3G05440, AT3G05450, AT3G05610, AT3G05727, AT3G05905, AT3G05980, AT3G06125, AT3G06330, AT3G06660, AT3G06868, AT3G07270, AT3G07340, AT3G07350, AT3G07810, AT3G07950, AT3G08530,
AT3G09020, AT3G09505, AT3G09510, AT3G10185, AT3G10290, AT3G10460, AT3G11180, AT3G11300, AT3G11310, AT3G11350, AT3G11405, AT3G11580, AT3G11600, AT3G11680, AT3G11780, AT3G11850, AT3G11860, AT3G12510, AT3G12775, AT3G12835, AT3G12915, AT3G13370, AT3G13435, AT3G13480, AT3G13560,
AT3G13590, AT3G13660, AT3G13690, AT3G13760, AT3G13900, AT3G14380, AT3G14800, AT3G14820, AT3G14830, AT3G14920, AT3G15115, AT3G15260, AT3G15530, AT3G15650, AT3G15670, AT3G15800, AT3G16210, AT3G16680, AT3G17050, AT3G17110, AT3G17250, AT3G17265, AT3G17350, AT3G17430, AT3G17480,
AT3G17550, AT3G17710, AT3G17830, AT3G17920, AT3G18230, AT3G18800, AT3G18950, AT3G18952, AT3G19045, AT3G19370, AT3G19440, AT3G19530, AT3G19550, AT3G19895, AT3G20030, AT3G20640, AT3G20650, AT3G20990, AT3G21100, AT3G21330, AT3G21360, AT3G21460, AT3G21620, AT3G21710, AT3G21770,
AT3G21940, AT3G22104, AT3G22160, AT3G22180, AT3G22340, AT3G22410, AT3G22421, AT3G22550, AT3G22810, AT3G22955, AT3G22968, AT3G22970, AT3G23060, AT3G23085, AT3G23180, AT3G23245, AT3G23300, AT3G23470, AT3G23633, AT3G23910, AT3G24068, AT3G24120, AT3G24150, AT3G24180, AT3G24230,
AT3G24240, AT3G24460, AT3G24465, AT3G24513, AT3G24640, AT3G24670, AT3G24690, AT3G24790, AT3G24850, AT3G25182, AT3G25400, AT3G25590, AT3G25640, AT3G25700, AT3G25715, AT3G25720, AT3G25750, AT3G25795, AT3G25970, AT3G26050, AT3G26130, AT3G26147, AT3G26265, AT3G26511, AT3G26700,
AT3G26720, AT3G26800, AT3G26855, AT3G27027, AT3G27050, AT3G27110, AT3G27140, AT3G27150, AT3G27240, AT3G27290, AT3G27327, AT3G27350, AT3G27390, AT3G27570, AT3G27590, AT3G27800, AT3G27831, AT3G27835, AT3G27884, AT3G28040, AT3G28140, AT3G28270, AT3G28295, AT3G28310, AT3G28321,
AT3G28540, AT3G28640, AT3G28650, AT3G28660, AT3G28670, AT3G28810, AT3G28900, AT3G28918, AT3G28923, AT3G29010, AT3G29037, AT3G29110, AT3G29120, AT3G29170, AT3G29180, AT3G29205, AT3G29230, AT3G29252, AT3G29260, AT3G29265, AT3G29420, AT3G29431, AT3G29515, AT3G29560, AT3G29570,
AT3G29572, AT3G29580, AT3G29618, AT3G29634, AT3G29635, AT3G29636, AT3G29643, AT3G29690, AT3G29720, AT3G29760, AT3G29773, AT3G29774, AT3G29790, AT3G29797, AT3G29798, AT3G29800, AT3G30110, AT3G30120, AT3G30122, AT3G30147, AT3G30170, AT3G30214, AT3G30245, AT3G30250, AT3G30281,
AT3G30320, AT3G30335, AT3G30370, AT3G30380, AT3G30391, AT3G30460, AT3G30465, AT3G30520, AT3G30560, AT3G30685, AT3G30690, AT3G30705, AT3G30712, AT3G30715, AT3G30747, AT3G30768, AT3G30834, AT3G30841, AT3G30847, AT3G30875, AT3G31023, AT3G31312, AT3G31365, AT3G31450, AT3G31460,
AT3G32032, AT3G32040, AT3G32047, AT3G32180, AT3G32305, AT3G32445, AT3G32904, AT3G32917, AT3G32925, AT3G33011, AT3G33055, AT3G33058, AT3G33103, AT3G33148, AT3G39935, AT3G40640, AT3G42180, AT3G42190, AT3G42310, AT3G42316, AT3G42320, AT3G42390, AT3G42433, AT3G42450, AT3G42460,
AT3G42542, AT3G42590, AT3G42630, AT3G42650, AT3G42680, AT3G42720, AT3G42800, AT3G42806, AT3G42810, AT3G42886, AT3G42900, AT3G42920, AT3G42970, AT3G43128, AT3G43220, AT3G43402, AT3G43410, AT3G43425, AT3G43432, AT3G43540, AT3G43570, AT3G43572, AT3G43573, AT3G43580, AT3G43583,
AT3G43586, AT3G43657, AT3G43660, AT3G43730, AT3G43740, AT3G43832, AT3G43840, AT3G43890, AT3G43900, AT3G43950, AT3G43970, AT3G44060, AT3G44080, AT3G44091, AT3G44117, AT3G44140, AT3G44150, AT3G44190, AT3G44326, AT3G44570, AT3G44610, AT3G44640, AT3G44718, AT3G44780, AT3G44800,
AT3G44805, AT3G44810, AT3G44950, AT3G45180, AT3G45210, AT3G45230, AT3G45243, AT3G45275, AT3G45285, AT3G45480, AT3G45620, AT3G45690, AT3G45710, AT3G45800, AT3G46080, AT3G46270, AT3G46310, AT3G46470, AT3G47180, AT3G47200, AT3G47610, AT3G47920, AT3G48131, AT3G48180, AT3G48205,
AT3G48209, AT3G48235, AT3G48460, AT3G48515, AT3G48620, AT3G48640, AT3G48745, AT3G48760, AT3G48840, AT3G49030, AT3G49050, AT3G49200, AT3G49300, AT3G49520, AT3G49650, AT3G49744, AT3G49810, AT3G49950, AT3G49960, AT3G50050, AT3G50490, AT3G50620, AT3G50651, AT3G50695, AT3G50780,
AT3G50940, AT3G51057, AT3G51150, AT3G51190, AT3G51200, AT3G51390, AT3G51400, AT3G51440, AT3G52360, AT3G52527, AT3G52605, AT3G52705, AT3G52870, AT3G52920, AT3G53190, AT3G53400, AT3G53402, AT3G53550, AT3G53960, AT3G53990, AT3G54760, AT3G54780, AT3G54940, AT3G55230, AT3G55390,
AT3G55430, AT3G55960, AT3G56230, AT3G56610, AT3G56880, AT3G57200, AT3G57420, AT3G57450, AT3G57630, AT3G57800, AT3G57830, AT3G58210, AT3G58250, AT3G58560, AT3G58640, AT3G59430, AT3G59650, AT3G59765, AT3G59830, AT3G59870, AT3G60238, AT3G60560, AT3G60580, AT3G60680, AT3G60690,
AT3G60897, AT3G60935, AT3G61480, AT3G61610, AT3G61826, AT3G62000, AT3G62097, AT3G62110, AT3G62336, AT3G62370, AT3G62499, AT3G62730, AT3G63210, AT4G00005, AT4G00070, AT4G00124, AT4G00390, AT4G00420, AT4G00610, AT4G00750, AT4G00755, AT4G00872, AT4G00880, AT4G01455, AT4G01575,
AT4G01610, AT4G01890, AT4G01920, AT4G01960, AT4G02090, AT4G02120, AT4G02170, AT4G02180, AT4G02190, AT4G02300, AT4G02310, AT4G02487, AT4G02660, AT4G02715, AT4G02750, AT4G02910, AT4G03380, AT4G03580, AT4G03695, AT4G03728, AT4G03740, AT4G03810, AT4G03811, AT4G03813, AT4G03820,
AT4G03823, AT4G03824, AT4G03827, AT4G03950, AT4G04120, AT4G04130, AT4G04150, AT4G04167, AT4G04175, AT4G04223, AT4G04296, AT4G04300, AT4G04315, AT4G04404, AT4G04430, AT4G04545, AT4G04580, AT4G04590, AT4G04601, AT4G04730, AT4G04760, AT4G04880, AT4G04953, AT4G04957, AT4G04985,
AT4G05018, AT4G05091, AT4G05160, AT4G05170, AT4G05430, AT4G05490, AT4G05505, AT4G05510, AT4G05594, AT4G05630, AT4G06535, AT4G06568, AT4G06571, AT4G06579, AT4G06616, AT4G06632, AT4G06636, AT4G06650, AT4G06652, AT4G06660, AT4G06674, AT4G06700, AT4G06748, AT4G06750, AT4G07031

Transcription factor: HB24 (AT2G18350)
